Organism: Homo sapiens
Source: Gene Ontology annotations
Aspect: biological process
Evidence codes: ISS sequence or structural similarity

Genes annotated directly (1):
- FUT7 (fucosyltransferase 7): involved in, ISS

Further genes annotated to more specific terms (1):
ZP3

GO term: regulation of type IV hypersensitivity
Any process that modulates the frequency, rate, or extent of type IV hypersensitivity, a type of inflammatory response.
Identifier: GO:0001807
Parent terms: is a regulation of T cell mediated immunity; is a regulation of hypersensitivity
Regulates: regulates type IV hypersensitivity
Child terms with annotated genes: positive regulation of type IV hypersensitivity (1)
